Organism: Caenorhabditis elegans
Source: Alliance of Genome Resources curated wild-type expression

Genes expressed here (3):
- pes-1 (Forkhead box protein pes-1): (Nematoda Life Stage, in situ reporter) PMID:8162851
- pal-1 (Homeobox protein pal-1): (Nematoda Life Stage, immunohistochemistry) PMID:11133155
- fkh-2 (Forkhead box protein fkh-2): (Nematoda Life Stage, in situ reporter) PMID:11044397

Structure: Dpaa
embryonic cell
Identifier: WBbt:0006233
Parent terms: is a embryonic cell
